Organism: Homo sapiens
Source: ChEA3 tissue library, colon
Content: genes co-expressed with the factor in samples of this tissue

Co-expressed genes (300):
PCDHGA3, PCDHB5, GAL3ST3, COL2A1, RP11-240B13.2, OC90, OTOL1, PCDHB2, OTOGL, OTOG, S100A1, COL11A2, SALL2, MIA, IGFBP2, RP11-96L14.8, OTOS, BRICD5, ALOX15, OTOA, SOX10, TMPRSS5, IRX1, FBN3, KIF1A,
OR7E101P, TTYH1, NLGN3, PLXNA4, KRTAP21-1, MIA-RAB4B, TNFRSF19, KIF5C, RIMBP2, CFC1B, SIX2, PNMA8A, COL9A1, CNMD, COL11A1, EFNB3, ASTN1, ARNT2, OBSL1, TENM4, MSI1, MEGF10, PLEKHG4B, ST8SIA2, PCDHA12,
MEX3A, SORCS3, MAGEL2, CLDN9, SMOC1, OTOP1, PCDHA11, POU3F3, C6orf118, EYA4, TAGLN3, AJAP1, RLBP1, CNGA2, VANGL2, LRRN1, COL9A2, PCBP4, PLPPR3, TGFB2, ERBB4, PIANP, SBK1, FABP7, BTBD17,
TUBB2B, DCC, PTPRZ1, GPC2, TUBA1A, RND2, ADGRA1, MAGED4B, IGFBPL1, SOX2, PHF21B, CELF3, DCX, BEX1, FGFBP3, SCRT1, ELAVL3, DPYSL5, CMYA5, SCRT2, PAX7, SEMA5B, FAM222A, CRMP1, SOX3,
CACNG7, NHLH1, RCOR2, MAP2, FNDC5, LRRC4B, FAM181A, IGLON5, SPSB4, CELSR2, IGDCC3, GDAP1L1, NEUROD4, DPYSL4, NKAIN1, NCAN, TMEM151B, NSG2, SLC32A1, SYT4, STMN4, SLIT1, NKAIN4, P2RX3, ARK2C,
TMEM196, TRAPPC13P1, RHBDL3, GDF3, CCDC184, PRR36, CPXM1, SCG5, PAX3, SDK2, INA, NEUROG1, RP11-216N14.5, ELAVL4, UNCX, HES5, CNTN2, CAMKV, CRABP1, SEPTIN3, MAP6, PAX6, PTF1A, SLC6A5, PCDHGB4,
SIX1, DMRT3, FBLL1, SLC17A6, KIF5A, ZIC4, GPR173, WNT7A, TMSB15A, CDH4, PAX2, RGMA, RFX4, GNG3, GAD2, BSN, APLP1, ZIC3, CCDC160, AFF2, STMN2, CHRNA4, IRX3, TAFA5, PDZD4,
GPR50, KCNC1, ACTL6B, LAMP5, ROBO3, GAS2, LBX1, CRB2, WNT7B, ECEL1, SRGAP3, NEUROG3, GSX2, TLCD3B, GRIA2, CADM4, DLL3, CLDN6, CNTFR, APC2, RTL5, NCAM1, PCDH8, NEUROG2, SLITRK1,
GAP43, SORCS2, SOX1, NREP, MAGED4, SV2A, ZIC1, TUSC3, GPM6B, CERS1, EYA1, COXFA4L2, SYT2, NACAD, TMEM200C, CRYGEP, MAPK8IP1, AC104131.1, GDF11, STOX2, MAGED1, CCDC140, CRYGC, CTNND2, ADAMTS7,
PCDHGB6, FBXO2, CRYGFP, ATP1B2, SLC7A3, MLLT11, CENPVL1, RP11-141O19.1, FADS2, EPHB1, PPP1R17, HOXB1, RAB6B, TKTL1, PPFIA4, HOXC10, KIF3C, ATP1A3, SRRM4, INSM1, PHC1, MGAT5B, NUDT10, DRD2, BRSK1,
MYT1, NNAT, ENO2, POU3F2, PLP1, SYT11, CRYGD, B3GAT1, AL049829.1, LRRC55, CLDN24, SCUBE2, PAK3, RP11-344E13.1, ASIC4, PAQR6, ITGB8, MEIS3, MN1, CLSTN3, ARHGAP33, ROBO2, GRID2, NES, B4GALNT4,
CFC1, ZNF423, NHLH2, SOX11, RP3-403A15.5, ADD2, RGS8, SEZ6L, MAPK8IP2, SNRPN, SALL1, ACSS3, CHST9, SLC1A2, FIMP1, MAGED2, SMO, XKR7, WASF3, POU4F1, FAM181B, FZD10, CCDC8, FAM131B, TFAP2B

Transcription factor: SALL3 (spalt like transcription factor 3)
